Set: Thyrotoxic periodic paralysis
Species: Homo sapiens
Database: Enrichr library Rare Diseases AutoRIF Gene Lists
Set type: genes associated with a disease
Resource: https://amp.pharm.mssm.edu/geneshot/

Genes (57):
- MAK (male germ cell associated kinase)
- G6PD (glucose-6-phosphate dehydrogenase)
- ATP1B1 (ATPase Na+/K+ transporting subunit beta 1)
- PKD2 (polycystin 2, transient receptor potential cation channel)
- HLA-DQA1 (major histocompatibility complex, class II, DQ alpha 1)
- SHBG (sex hormone binding globulin)
- CACNA1A (calcium voltage-gated channel subunit alpha1 A)
- KCNJ2 (potassium inwardly rectifying channel subfamily J member 2)
- KCNE2 (potassium voltage-gated channel subfamily E regulatory subunit 2)
- KCNJ10 (potassium inwardly rectifying channel subfamily J member 10)
- SMS (spermine synthase)
- INA (internexin neuronal intermediate filament protein alpha)
- KCNJ14 (potassium inwardly rectifying channel subfamily J member 14)
- POMC (proopiomelanocortin)
- CACNA1S (calcium voltage-gated channel subunit alpha1 S)
- HLA-A (major histocompatibility complex, class I, A)
- HLA-C (major histocompatibility complex, class I, C)
- SLC12A3 (solute carrier family 12 member 3)
- TPO (thyroid peroxidase)
- ATP1B4 (ATPase Na+/K+ transporting family member beta 4)
- SCN4A (sodium voltage-gated channel alpha subunit 4)
- PAPPA (pappalysin 1)
- UBC (ubiquitin C)
- KCNJ18 (potassium inwardly rectifying channel subfamily J member 18)
- HLA-DRA (major histocompatibility complex, class II, DR alpha)
- FTL (ferritin light chain)
- ATP1A2 (ATPase Na+/K+ transporting subunit alpha 2)
- GABRA3 (gamma-aminobutyric acid type A receptor subunit alpha3)
- TSHR (thyroid stimulating hormone receptor)
- CA2 (carbonic anhydrase 2)
- NAV1 (neuron navigator 1)
- KCNE4 (potassium voltage-gated channel subfamily E regulatory subunit 4)
- ATP1A1 (ATPase Na+/K+ transporting subunit alpha 1)
- BCR (BCR activator of RhoGEF and GTPase)
- CACNA1D (calcium voltage-gated channel subunit alpha1 D)
- AGA (aspartylglucosaminidase)
- KCNJ12 (potassium inwardly rectifying channel subfamily J member 12)
- CAV1 (caveolin 1)
- CYP11B1 (cytochrome P450 family 11 subfamily B member 1)
- KCNC4 (potassium voltage-gated channel subfamily C member 4)
- ABCC8 (ATP binding cassette subfamily C member 8)
- KCNJ11 (potassium inwardly rectifying channel subfamily J member 11)
- PTH (parathyroid hormone)
- KCNJ8 (potassium inwardly rectifying channel subfamily J member 8)
- HLA-B (major histocompatibility complex, class I, B)
- SRI (sorcin)
- DENND2B (DENN domain containing 2B)
- ADRB2 (adrenoceptor beta 2)
- ATP1B2 (ATPase Na+/K+ transporting subunit beta 2)
- REN (renin)
- HP (haptoglobin)
- KCNE1 (potassium voltage-gated channel subfamily E regulatory subunit 1)
- LSS (lanosterol synthase)
- KCNE3 (potassium voltage-gated channel subfamily E regulatory subunit 3)
- RAN (RAN, member RAS oncogene family)
- CHIA (chitinase acidic)
- HLA-DQB1 (major histocompatibility complex, class II, DQ beta 1)
